SNX13
Homo sapiens, miEAA, NPInter mature

microRNAs (57):
- hsa-miR-1197
- hsa-miR-1279
- hsa-miR-1305
- hsa-miR-130b-3p
- hsa-miR-1323
- hsa-miR-148a-3p
- hsa-miR-148b-3p
- hsa-miR-154-3p
- hsa-miR-16-2-3p
- hsa-miR-195-3p
- hsa-miR-196a-3p
- hsa-miR-196b-3p
- hsa-miR-203a-3p
- hsa-miR-2116-3p
- hsa-miR-22-3p
- hsa-miR-297
- hsa-miR-3065-3p
- hsa-miR-3145-3p
- hsa-miR-3163
- hsa-miR-3168
- hsa-miR-330-3p
- hsa-miR-335-3p
- hsa-miR-376a-3p
- hsa-miR-376b-3p
- hsa-miR-410-3p
- hsa-miR-4277
- hsa-miR-448
- hsa-miR-493-3p
- hsa-miR-509-3p
- hsa-miR-512-3p
- hsa-miR-514a-3p
- hsa-miR-514b-3p
- hsa-miR-548a-3p
- hsa-miR-548a-5p
- hsa-miR-548b-3p
- hsa-miR-548c-3p
- hsa-miR-548d-3p
- hsa-miR-548e-3p
- hsa-miR-548f-3p
- hsa-miR-548g-3p
- hsa-miR-548h-5p
- hsa-miR-548i
- hsa-miR-548j-5p
- hsa-miR-548l
- hsa-miR-548n
- hsa-miR-548o-3p
- hsa-miR-548w
- hsa-miR-559
- hsa-miR-567
- hsa-miR-593-3p
- hsa-miR-625-3p
- hsa-miR-653-5p
- hsa-miR-656-3p
- hsa-miR-888-3p
- hsa-miR-921
- hsa-miR-935
- hsa-miR-942-5p
